Organism: Caenorhabditis elegans
Source: WormBase phenotype annotations

Genes whose perturbation gives this phenotype (7):
- R13H8.3 (ncRNA): (allele) WBPaper00031942
- R13H8.4 (ncRNA): (allele) WBPaper00031942
- daf-18 (Phosphatidylinositol 3,4,5-trisphosphate 3-phosphatase and dual-specificity protein phosphatase daf-18): (allele) WBPaper00031942
- R13H8.6: (allele) WBPaper00031942
- daf-16 (Forkhead box protein O): (allele) WBPaper00031942
- R13H8.5 (ncRNA): (allele) WBPaper00031942
- daf-2 (Insulin-like receptor subunit beta;Protein kinase domain-containing protein;receptor protein-tyrosine kinase): (allele) WBPaper00031942

Phenotype: hormetic temperature induced life span extension defective
Pre-treatment with stress-inducing temperatures does not result in a life-span extension as it does in control animals.
Identifier: WBPhenotype:0001775
Parent terms: is a life span phenotype; is a organism temperature response variant
